GO term: FAD-dependent H3K4me/H3K4me3 demethylase activity
Species: Macaca mulatta
Database: Gene Ontology annotations
Description: Catalysis of the removal of a methyl group from a di- or a monomethyl-lysine residue at position 4 of the histone H3 protein. This is a flavin adenine dinucleotide (FAD)-dependent amine oxidation reaction.
Identifier: GO:0140682
Synonyms: histone H3-di/monomethyl-lysine-4 FAD-dependent demethylase activity
Parent terms: is a oxidoreductase activity, acting on paired donors, with incorporation or reduction of molecular oxygen; is a histone H3K4 demethylase activity
Aspect: molecular function
Evidence codes: IBA biological aspect of ancestor; IEA electronic annotation

Genes annotated directly (2):
- KDM1A (lysine demethylase 1A): enables, IEA; IBA
- KDM1B (lysine demethylase 1B): enables, IEA
